PMC10363146-41598 2023 38681 MOESM1 ESM.pdf-507-BBX BBX
Homo sapiens, Enrichr library Rummagene transcription factors

Study: PMC10363146
Set type: gene sets mined from supplementary tables of open-access papers
Resource: https://rummagene.com/

Genes (24):
- ACTG1 (actin gamma 1)
- ADCYAP1R1 (ADCYAP receptor type I)
- AFAP1L2 (actin filament associated protein 1 like 2)
- CA7 (carbonic anhydrase 7)
- CLCN3 (Cl-/H+ antiporter 3)
- CTBS (chitobiase)
- DIRAS2 (DIRAS family GTPase 2)
- GNA11 (G protein subunit alpha 11)
- GPR87 (G protein-coupled receptor 87)
- HSPA12A (heat shock protein family A (Hsp70) member 12A)
- MYOF (myoferlin)
- NPTXR (neuronal pentraxin receptor)
- NR1D1 (nuclear receptor subfamily 1 group D member 1)
- OPTN (optineurin)
- PLPP5 (phospholipid phosphatase 5)
- PPP1R12A (protein phosphatase 1 regulatory subunit 12A)
- PYGO1 (pygopus family PHD finger 1)
- SLC49A4 (solute carrier family 49 member 4)
- STRN (striatin)
- SULT2A1 (sulfotransferase family 2A member 1)
- TSPAN15 (tetraspanin 15)
- UBQLN2 (ubiquilin 2)
- WNK3 (WNK lysine deficient protein kinase 3)
- ZNF623 (zinc finger protein 623)
